Organism: Homo sapiens
Source: Harmonizome
curated annotations of genes with biological processes

negative regulation of glucocorticoid mediated signaling pathway: CREBRF, NR3C1
  Any process that stops, prevents or reduces the frequency, rate or extent of glucocorticoid mediated signaling pathway. (Gene Ontology, GO_1900170)
cardiac muscle cell-cardiac muscle cell adhesion: CTNNA3, DSC2, DSG2, DSP, JUP, PKP2
  The attachment of one cardiomyocyte to another cardiomyocyte via adhesion molecules. (Gene Ontology, GO_0086042)
positive regulation by organism of defense-related nitric oxide production in other organism involved in symbiotic interaction: TLR2
  Any process in which an organism activates, maintains or increases the frequency, rate or extent of the production of nitric oxide that occurs as part of the defense response of a second organism, where the two organisms are in a symbiotic interaction. (Gene Ontology, GO_0052345)
sterol regulatory element binding protein import into nucleus: LMNA
  The transfer of a sterol regulatory element binding protein (SREBP) into the nucleus, across the nuclear membrane, in response to altered levels of one or more lipids. SREBPs are transcription factors that bind sterol regulatory elements (SREs), DNA motifs found in the promoters of target genes. (Gene Ontology, GO_0035105)
positive regulation of toll-like receptor 2 signaling pathway: F2RL1, TIRAP
  Any process that activates or increases the frequency, rate, or extent of toll-like receptor 2 signaling pathway. (Gene Ontology, GO_0034137)
actin filament reorganization involved in cell cycle: ARAP1
  The cell cycle process in which rearrangement of the spatial distribution of actin filaments and associated proteins occurs. (Gene Ontology, GO_0030037)
regulation of very-low-density lipoprotein particle clearance: APOC1, APOC2, APOC3, LRPAP1
  Any process that modulates the rate, frequency or extent of very-low-density lipoprotein particle clearance. Very-low-density lipoprotein particle clearance is the process in which a very-low-density lipoprotein particle is removed from the blood via receptor-mediated endocytosis and its constituent parts degraded. (Gene Ontology, GO_0010915)
negative regulation of myeloid dendritic cell activation: CD37, IL10, TSPAN32
  Any process that stops, prevents, or reduces the frequency, rate or extent of myeloid dendritic cell activation. (Gene Ontology, GO_0030886)
negative regulation of neurotrophin production: ADORA1, FURIN
  Any process that stops, prevents, or reduces the frequency, rate, or extent of production of a neurotrophin. (Gene Ontology, GO_0032900)
regulation of antigen processing and presentation of peptide or polysaccharide antigen via mhc class ii: HLA-DOA, HLA-DOB, PYCARD, THBS1, TREM2
  Any process that modulates the frequency, rate, or extent of antigen processing and presentation of antigen (peptide or polysaccharide) via MHC class II. (Gene Ontology, GO_0002580)
nerve growth factor production: FURIN, PCSK6
  The appearance of nerve growth factor (NGF) due to biosynthesis or secretion by cells in a neuron's target field, resulting in an increase in its intracellular or extracellular levels. (Gene Ontology, GO_0032902)
positive regulation of killing of cells of other organism: BAD, BCL2L11, F2RL1, FCER2, IFNG, NOS2
  Any process that activates or increases the frequency, rate or extent of the killing by an organism of cells in another organism. (Gene Ontology, GO_0051712)
regulation of cell proliferation involved in tissue homeostasis: SOX9
  Any process that modulates the frequency, rate or extent of cell proliferation resulting in the maintenance of a steady-state number of cells within a tissue. (Gene Ontology, GO_0060784)
quorum sensing involved in interaction with host: SLC22A5
  The process in which a community of single-celled organisms living in intimate contact with a host organism monitors population density by detecting the concentration of small diffusible signal molecules. The host is defined as the larger of the organisms involved in a symbiotic interaction. (Gene Ontology, GO_0052106)
negative regulation of catalytic activity in other organism involved in symbiotic interaction: APCS, PTX3
  Any process in which an organism stops, prevents, or reduces the frequency, rate or extent of enzyme activity in a second organism, where the two organisms are in a symbiotic interaction. (Gene Ontology, GO_0052199)
positive regulation of prostaglandin-endoperoxide synthase activity: EDN1, EDN2, NOD2
  Any process that increases the rate, frequency or extent of prostaglandin-endoperoxide synthase activity. Prostaglandin-endoperoxide synthase activity is the catalysis of the reaction: arachidonate + donor-H2 + 2 O2 = prostaglandin H2 + acceptor + H2O. (Gene Ontology, GO_0060585)
positive regulation of cyclic nucleotide catabolic process: RACK1, RAPGEF3
  Any process that activates or increases the frequency, rate or extent of chemical reactions and pathways resulting in the breakdown of cyclic nucleotides. (Gene Ontology, GO_0030807)
negative regulation of locomotion involved in locomotory behavior: ARRDC3
  Any process that decreases the frequency, rate, or extent of the self-propelled movement of a cell or organism from one location to another in a behavioral context; the aspect of locomotory behavior having to do with movement. (Gene Ontology, GO_0090327)
negative regulation of ripoptosome assembly involved in necroptotic process: BIRC2, MAP3K7
  Any process that stops, prevents or reduces the frequency, rate or extent of ripoptosome assembly involved in a necroptotic process. (Gene Ontology, GO_1902443)
positive regulation of cd8-positive, alpha-beta t cell activation: HLA-E, NCKAP1L, XCL1
  Any process that activates or increases the frequency, rate or extent of CD8-positive, alpha-beta T cell activation. (Gene Ontology, GO_2001187)
regulation of granzyme a production: XCL1
  Any process that modulates the frequency, rate or extent of granzyme A production. (Gene Ontology, GO_2000511)
extracellular transport: DERL1, DYNLT1, IFIT1, SLC1A5, TAP1, TAP2
  The transport of substances that occurs outside cells. (Gene Ontology, GO_0006858)
regulation of cell differentiation involved in embryonic placenta development: SNAI1
  Any process that modulates the rate, frequency or extent of cell differentiation that contributes to the progression of the placenta over time, from its initial condition to its mature state. (Gene Ontology, GO_0060800)
glycogen cell differentiation involved in embryonic placenta development: AKT1
  The process in which a relatively unspecialized cell acquires specialized features of a glycogen cell of the placenta. A glycogen cell is a vacuolated glycogen-rich cell that appears in compact cell islets of the spongiotrophoblast layer. (Gene Ontology, GO_0060709)
regulation of glial cell-derived neurotrophic factor receptor signaling pathway involved in ureteric bud formation: GATA3
  Any process that modulates the frequency, rate or extent of glial cell-derived neurotrophic factor receptor signaling pathway involved in ureteric bud formation. (Gene Ontology, GO_2000733)
negative regulation of testicular blood vessel morphogenesis: WNT4
  Any process that stops, prevents, or reduces the frequency, rate or extent of blood vessel morphogenesis in the testicle. (Gene Ontology, GO_0061369)
epithelial cell proliferation involved in liver morphogenesis: CEBPB, PROX1, RPS6KA1
  The multiplication or reproduction of epithelial cells, resulting in the expansion of a cell population that contributes to the shaping of the liver. (Gene Ontology, GO_0072575)
negative regulation of tumor necrosis factor (ligand) superfamily member 11 production: LTF
  Any process that stops, prevents or reduces the frequency, rate or extent of tumor necrosis factor (ligand) superfamily member 11 production. (Gene Ontology, GO_2000308)
regulation of calcium-independent cell-cell adhesion: BMP2, CX3CL1
  Any process that modulates the frequency, rate or extent of the attachment of one cell to another cell via adhesion molecules that do not require the presence of calcium for the interaction. (Gene Ontology, GO_0051040)
nodal signaling pathway involved in determination of left/right asymmetry: CITED2, FOXH1, NODAL
  A series of molecular signals initiated by the binding of a nodal protein to an activin receptor on the surface of a target cell, which contributes to the establishment of an organism's body plan or part of an organism with respect to the left and right halves. (Gene Ontology, GO_0038107)

Collection: GO Biological Process Annotations
